# abnormality of the cardiovascular system

Organism: Homo sapiens
Source: Harmonizome dataset GWASdb SNP-Phenotype Associations
Set type: phenotype
Association: gene-phenotype associations by manual GWAS curation
Measurement: genetic association by data aggregation from genome-wide association and other genetic association studies

Any abnormality of the cardiovascular system. (Human Phenotype Ontology, HP_0001626)

Genes (1638):
F7, DLGAP5, LGALS3, FBXO34, ATG14, HECTD4, SOCS4, MAPK1IP1L, WDHD1, BCHE, F10, TBPL2, ICAM1, GCH1, TUBB4B, GGT1, RAI1, NEDD4L, MYRF, MCM2, ABCC4, SLC2A9, LPA, HNF4A, RIMBP2,
HMGB4, PROCR, CETP, BAZ2B, ALLC, TRIP13, MMP3, APOE, HNF1A, MUC6, GCKR, CDKN2B-AS1, CD36, HCRTR2, CNBD1, RAI14, FGGY, DBH, CELSR2, TPMT, FAM41C, WRN, LSS, PIEZO1, ABCA7,
ADGRV1, FAM216A, ABO, SMARCA2, PLG, DYNC2H1, USP6, ARHGAP42, TNNI3K, CSMD3, CNTN5, OASL, FADS1, YAP1, APOB, ZNF827, GLB1L3, TOMM40, RGL3, USH2A, APOC1, UBXN4, C12orf43, MMP13, EXOC3L4,
MMP20, ATG2A, SYCE3, HFE, PDGFD, NUBP2, LPL, GUCY1A2, APOC4, LDLR, FLNC, KANK1, TMC3, MAML2, SORCS2, ELMOD1, TCN2, MAP4K1, CASP5, CFAP300, TPO, SAMD4A, GPER1, APOA5, ZPR1,
SGCD, SLC17A4, BCO2, SLC22A3, NECTIN2, SYNPO, LIPC, ALKBH8, IL18, DNAJC27, PGR, GRIA4, RORA, CTCF, LPAL2, ARSJ, ZNF292, DPEP3, DDI1, NRP1, NR1H3, CDH4, TRAPPC9, PRMT7, NUTF2,
UBL3, ACP2, SOAT2, TTN, ENKD1, BLTP3A, PCDH9, CWF19L2, FHOD1, IL1RAPL1, FBXL9P, FADS2, E2F4, EXOC3L1, NOL3, TNC, PLA2G15, NUCKS1, ZKSCAN8P1, ZNF483, EAF2, DPEP2, TTC41P, MEPE, SLC24A3,
F13A1, DOCK7, HABP2, PRKCQ, NFATC3, FOXO3, FYB2, BUD13, SPARC, C12orf60, TRPM3, BACE1, SCN2B, TNFRSF11A, SLIT3, ELOVL2, TEX12, PTPRJ, MCM8, GRIK2, SETBP1, DAB1, MPP7, SLC44A5, ABCA1,
HRH4, ANK2, RAB3IL1, CSMD1, GALNT2, CORO2A, RETN, CUBN, SMARCA4, SORL1, LOC100287944, NCKAP5, SCN10A, KIF26B, BAZ1B, DNAH11, SGCZ, TRPM1, HYAL1, NTMT1, LOC100505718, MRPS31, LRRC63, MBTPS1, SORCS3,
AKAP7, SELP, MAP7, LARGE1, CLPTM1, TBC1D22A, PEBP4, APEH, CLVS1, VPS4A, FBLN5, LINC02389, CTNND2, POU1F1, HAS3, COL13A1, MICAL3, PRR11, PM20D1, STARD3NL, SLC2A13, NME9, PHACTR1, ITGA2, CACNA1D,
ABHD17C, PVT1, MGAT5, RSPO3, NUDT8, MADD, MTURN, MSRB3, ASTN2, IFT38, NRXN3, ADAMTS7, OSBPL8, ADRA1A, ST3GAL1, NAV2, TMEM132D, MACROD2, ADAMTS16, PLEKHG4, RGS6, CCDC6, TEK, SCD5, GSG1L,
DPP10, QSOX1, BAALC, TMPRSS2, CHMP2B, SLIT2, CDC14A, MARCHF1, CAMK2D, KCNH1, GRAMD1B, PTGES, PCDH15, PRKN, BRD7, PRICKLE2, PDE3A, TMEFF2, TCF12, METTL16, RYR2, DDB2, PTPRT, LRRK1, CDH10,
ANKS1A, RNF34, ERBB4, CEP112, RAB20, PDXDC1, ZNF184, ZNF626, FOXP2, IFNGR1, CNTLN, SHANK2, ITCH, MIA2, DTHD1, AGO2, SLC38A7, LPIN2, PABPC4, PNPT1, PAX9, KCTD19, NPAS3, PLTP, SLC9A5,
BICC1, STK38L, GRIK1, ADAMTS6, MTUS1, NBEA, CREB5, C2CD5, PPP2R2C, CHODL, PPM1H, LRRC36, GALNT18, ARID1B, N4BP2, NLGN1, EEPD1, TBX10, WDR12, KCNK17, TGFB3, MYO18B, ULK4, PLA2G2F, GPC6,
NTN4, SMPD3, CMYA5, GPR88, VIPR2, USO1, SNTB2, CACNA1C, CD200, CTNNA2, SEZ6L, RETREG1, LEUTX, CCSER1, WDPCP, WNT2, IL34, GLIS3, EPB41, DNER, SIAH3, ASZ1, KSR2, CTDSPL, RAB3C,
RAD51B, C8B, TFEB, TTC7B, NRCAM, MYH6, C6orf58, MYO3B, GRM3, M1AP, CHUK, LAMB1, NDST4, GAS6, LINC00578, ADCY9, PLXNA2, DIAPH3, MACF1, NTRK3, ZDHHC19, ATXN1, PDE4D, DNTTIP1, DGKB,
FXYD1, PROS1, LOC646813, CNTN4, PSMD1, LOC100129345, CMIP, PRUNE2, STMN2, TBCA, MICOS10, SLC25A37, PLEKHG1, CDA, LOC400682, ABCA4, CPAMD8, SLC14A2, STON2, OFCC1, PDYN, SLFN12, POLE, CNTNAP4, PRAMEF12,
AGAP1, NRG1, NCOA1, PDE1A, MECR, ITGA9, RASGRF1, LIN28B, RAPSN, SH3PXD2A, TMEM181, EIF2AK2, SYT17, DUSP22, PAX8, RTF2, SFMBT2, CMKLR2, SUSD4, KCNJ2, PRICKLE1, ANP32CP, EGF, PLXDC2, SNX29,
SOX5, COL27A1, HTR2A, DNAJC3, APTX, DHRS3, FAM13C, TRRAP, NXPH2, CAMTA1, PBX1, SH3BP5, ZBP1, WWC1, SRSF4, MYH13, MOCOS, LOC643770, HLA-DRA, ADAMTS2, ITGA8, TIMP3, LUZP2, FYN, SLC22A2,
CEMIP2, LIMCH1, CLEC4F, RNF39, PLXNA4, C19orf48P, LOC100128714, CLCA1, RFC2, DPP8, ABCB11, CDKAL1, RYR3, PTPRM, COL26A1, APBB2, MB, RNF212, LINC00466, PDE10A, RAD51, GBE1, AK5, LOC153910, PTPRR,
TDO2, LRRK2, MZT2B, FOCAD, CD2BP2, FXYD3, DSCAML1, MYO19, CNTF, BACE2, SLC12A3, TMEM201, BPI, PDGFC, RIMS1, TCP11, TEAD1, CLSTN2, CD59, STARD13, TNIP3, OSBPL5, CAPN2, FOXP1, CFAP47,
TLL1, SNED1, EDRF1, FHIT, EMC2, SMURF1, TNFAIP1, OSBPL3, SLC22A12, SLC12A8, ADGB, CD3E, TMEM131L, DNAH8, RP1L1, SHROOM2, MCTP2, CTIF, LINC00323, MAK, STK40, LOC100133286, WWOX, ABCA13, AKAP12,
PTPRU, OR11L1, KALRN, SGSH, MKKS, IGFL2, ANGPT1, LRP1B, LRRN2, CAV3, CNOT1, ZBTB20, SGSM1, SNCA, HK2, ZNF592, FRMD4A, SYN3, NMNAT1, CELF2, EGFR, CLMN, KCNMA1, PCSK9, RBM27,
SH3GL3, FMN2, PLPPR1, PEX5L, DDAH1, ZNF221, RIMS2, RAD51C, GATA4, CEP164, CNTNAP2, KIAA0825, PRSS16, TBC1D14, PDE4B, ARID5B, PTPRD, TRAF3IP2, HPSE, CACNG2, TIAM1, ELP3, RNF43, NTRK2, MTMR12,
VAPA, KCNJ3, FTO, DYM, HECW2, CDC42BPA, SERPINB8, IYD, UBE2D3, ANXA2, LPP, MCC, ZDHHC6, FAM107B, MYCBP2, PDGFRL, VAT1L, ZIM3, CTTNBP2, LINGO2, RFX2, GRIN2B, RIPK3, DNAH6, KIRREL3,
COLEC10, SNCAIP, GOLGA3, SULF1, MLXIPL, PARD3B, LHX6, MED15, MSH6, HNF1B, ACOX3, WDR20, LHFPL3, PPP2R3A, IL2RA, NKAIN2, CLDN4, PDE9A, PPP3CA, MX2, OPCML, IMPA2, EDARADD, PCA3, NTSR1,
SFTA2, ALG6, HSP90B1, PHF21B, MASP1, GAS7, GRK4, CARMIL1, ALDH1L1, ADAMTS9-AS2, CCBE1, ABLIM2, ZNF214, KCNB2, LOC283038, ZNF223, PCAT1, SCN8A, THSD7A, GRM4, SRGAP3, LOC399715, ANTXR2, TM9SF1, CCDC3,
SLC17A3, CFAP77, PRC1, SMS, MGAM, MS4A3, LRRC1, DZIP1, RNF181, TPRG1, CES5A, DNAH5, OPRD1, CADPS, MIR100HG, AGBL1, LTA4H, MACROD1, ZNF204P, DDX54, CUX1, THSD4, MCTP1, ALS2, KLF12,
EIF4E3, ZNF165, TRPV1, IFT54, TRAF4, LARS2, SLC25A19, IRS2, MLX, GPN1, FLJ40288, RBMS3, GRM8, WIPI2, KHDRBS2, NIBAN2, TOX4, NEBL, CCDC121, MECOM, KAZN, DMD, LOC339975, KYAT3, ADAM17,
LOC643962, ESRRG, SORBS1, GALNT15, HLTF, SCN7A, POM121L2, SERINC5, CLRN1-AS1, NKAIN3, PRKCA, SEMA5A, SLC25A42, ANK3, BMP6, SGPP2, PLA2G4C, CHST9, METTL27, SYCP2L, BRINP2, GCNT2, OPALIN, POLDIP3, PLD1,
RBFOX1, WAC, SYNJ2, MAT2B, EPHB1, PALLD, CDYL2, PUM3, BCAS3, TIAM2, PLA2R1, OR5M3, ITGB6, CNTN1, ASL, PEPD, LRRC3B, GPD1L, CAB39L, NTM, FCHO1, NOD2, SDHAF3, SULF2, CASR,
CFAP36, QSER1, GDA, ABLIM1, MAGI2, HCG9, FARP1, TDG, TLK1, VWF, NXPE1, FGF1, ESR1, FOLH1, OR5D13, PYHIN1, ACE, USP53, POC1B, SCN5A, KIAA1755, CCDC141, LIPA, CD46, STX4,
NOS1AP, MTHFR, SYT10, ALDH2, CEP85L, IL33R, KAT8, ARHGAP24, KCNQ1, ATXN2, AGXT2, ICAM5, NKX2-5, F5, CAV1, TBX5, NUP93, SH2B3, CDH13, CHRM2, HPR, FNDC3B, IL23R, MAGI1, CACNB2,
PLPP3, TCF21, SLC35F1, TSBP1, NT5C2, S1PR2, DNAJC21, ZNF385D, ZC3HC1, CTNNA3, PIGQ, ZFPM2, EBF1, ABCG8, CSK, TCF7L2, DLG2, PRKCE, ITGAM, BCL7C, STX1B, SLCO3A1, NAT8, PRKG1, VKORC1,
BAG6, PDE11A, MRPL4, STAT4, ZFAT, RFX4, SETD1A, PLCE1, CA10, BRAP, CFH, CPNE8, TFPI, SMAD3, NAA25, NFIA, CNNM2, TNXB, ARHGEF3, NOTCH4, IL18RAP, PPM1E, PCSK5, PRKAG2, MAML3,
TENM4, HS3ST4, NELL1, HBB, SMG6, ZFHX3, ST8SIA2, CPNE5, SLC9A9, COL4A2, KCNN3, AKAP13, ITPR2, CYP24A1, CSTA, NALF1, IL18R1, DAB2IP, LRRC4C, MYL2, RALYL, ALK, BRIX1, PIEZO2, STK32B,
SLC9A4, ICAM3, FAM149B1, MYH7B, ZBTB16, MAPK1, GPC5, ITGA1, DOCK4, TTC23L, NCALD, JAZF1, ATP2B1, RNF207, C8orf34, TP73, MYH11, ATG16L1, CAMK1D, TNR, PTPN11, CAMK4, CARINH, KCNIP4, SERPINI1,
RAD1, LAMA1, ROBO2, OSBP2, ARRB1, ATP1B1, TMEM232, ZNF618, HHIPL1, EHMT2, TMEM135, TLE1, PADI3, EFNA5, GPR176, MEIS1, CLEC16A, UBE2Z, DLGAP1, LDB2, PSMA4, NFIB, PLA2G3, PTPRN2, GRM5,
ACTN4, ELMO1, ANTXR1, PDE4A, NVL, MSRA, TMPRSS6, ARHGAP10, HMGCR, ZNF516, SLC39A8, NOS3, PPP2R2B, ADAMTSL1, PIP5K1B, HSD17B12, AGBL3, GIGYF1, PHACTR2, ADARB2, SEC31B, MRAS, LNPK, LDAH, CLCNKA,
FLVCR1, CABCOCO1, BLTP1, ASIC2, LIG3, CNPY3, SYNE1, SAMD12, CNTNAP5, MYO16, GALNT17, MICAL2, COL8A1, MCPH1, GABRR1, MBD5, MIA3, MAP3K5, DCP1A, ADORA3, TAP2, HLA-F-AS1, HCN4, EYS, ALG9,
MPPED2, PREX1, PTPRG, FABP7, C2, VWA3B, RAB40C, TCF7L1, RNLS, ZC3H3, VAV3, RASIP1, MTHFD1L, KLHL1, MARCHF10, FES, HDAC9, SLC30A8, SEMA3C, DSCAM, PLEKHA7, CYFIP2, EML6, CUX2, FSTL4,
TRDMT1, FLT1, CHD6, TNFRSF1A, KIAA1549L, DNAJC6, GRID2, MIX23, GOSR2, SERPINE1, ACYP2, CYP2C9, SHB, LRPAP1, ELAVL2, RELN, WDR86, LGALS4, BACH2, HLA-DPB2, GLT1D1, CACNA2D3, IGF2BP2, ST6GALNAC3, TNFRSF13B,
SPEG, EGFLAM, CYP4F2, ETV6, NCEH1, BTN2A1, NRXN1, TK1, PTK2, ERGIC1, FRMD6, MAP2, NPRL3, ANKRD33B, FAM120A2P, ATP1A2, SORCS1, RAD50, COL23A1, GRIN2A, GPM6A, PARP12, COL4A1, CASC15, SLC38A8,
ZNF423, VTI1A, ADCY8, P2RX7, NHERF2, SLC9A2, KLHL21, MTPN, ARVCF, TAFA2, ANKRD6, FOXN3, CYP27C1, TGFB2, PSMB4, PCNX2, CP, CXCL12, JPH3, GNAL, KCNH2, TMEM87B, AOPEP, SLC22A23, CCDC63,
CHN2, GPATCH2L, ZNF532, SPEF2, MEF2C, SERPINB11, OTUD3, TRAF1, ACTA2, CUL9, TSHZ2, FAM162A, PYGB, OSGIN1, ZNF385B, SSUH2, PACRG, CPQ, MUCL3, FAS, VOPP1, LZTR1, TG, TNFRSF10D, ERC2,
GRM7, AGPAT5, TRIM67, DGKD, CCT2, TRPM5, FAXC, TGFBR2, SULT2A1, NCOR2, MBP, SEPTIN9, CYP17A1, CARS1, LDLRAD3, HLA-DPA1, ERBB3, ADD2, IDE, PAK5, HLA-DQB2, HLA-DMB, CPS1, KDM4C, ARHGEF10,
KCNQ3, SLC25A45, VWC2L, PRDM16, ZNF536, CHRNA3, IL1R1, ITPR3, ITGA11, C18ORF21, DOCK9, SDHA, HLA-DQA2, LOC643339, TAF4, ITPK1, CACNA2D1, SCAPER, TTC27, MYT1L, SYDE2, PSORS1C1, TGFBR3, EXOC4, TFR2,
NRG3, ABCC1, PYCARD, DHX16, EPB41L2, BCL10, SPEN-AS1, CRYAB, GALNT13, KCNJ11, FUS, ETS1, FBXL19, CD86, IRS1, CNTN6, CENPO, NAALADL2, CCND3, TUBGCP3, RPRD1A, PARP9, HEATR5B, ERG, SLC12A9,
C1GALT1, LDLRAD4, KPNA1, MCCD1, NACA, ADAM12, MYO6, PRPF3, WHR1, LARGE2, IL1RAP, KCTD10, SUGP1, NCKIPSD, RAVER1, HK1, TCF25, EMC8, PXDNL, OSBPL6, RGS7, CD44, PPARD, NCAM1, CFB,
HLA-B, BANK1, NFATC2, ADGRB3, CST2, DPYD, CRIM1, OSBPL10, LTBP2, BTNL2, GABRG3, TRIO, COL25A1, VPS37A, IL36R, RAP1GAP2, PITRM1, IL6R, IP6K2, PAX5, MMS19, BCL2, MATN2, PML, AGER,
IGF2R, RUNX1, CPLX2, AKAP6, CR1L, CAPZA1, BNC2, IVD, BABAM2, SDCBP2, MSI1, BCKDK, UHRF1, UBE2Q2P1, ARNT2, PLCD3, TPTE2, PIGN, PDE8A, PRRC2A, GRIA1, SKIC2, ADGRD1, TSPAN9, PPP4C,
ACOXL, COL24A1, SLC7A8, CMTM7, OR51F1, DIDO1, SAMD3, SYNE2, RELA, SPTBN4, NAE1, CD58, NKX2-3, CPNE4, ADAM19, LINC00240, ABTB2, CLDN14, SRGAP1, SLC4A4, PMS1, CDC37, SLC25A20, DLC1, IGSF5,
PTPN13, TMEM71, SLC44A3, SDK1, RIN2, ANKRD55, WDR5B, CCHCR1, SBF1, MIR9-2HG, WNT11, ASAP2, BMPER, CCND2, EXT1, COBL, SLC35F3, CTLA4, EDNRA, PLCG2, CFTR, FBXL17, DOCK1, ABI3BP, SPTBN1,
PNPLA3, SDC2, KCNE1, CASZ1, HDAC4, MICB, WDFY4, C1orf52, IL5RA, UNC13C, SPAG16, ABCG2, CDSN, NUP210, COL28A1, MDGA2, GPSM3, CTSH, C11orf40, MALRD1, NEGR1, BAG3, TRIM65, REXO4, FUT7,
ENTREP2, WNK2, IL13, HLA-DRB4, ACSS1, UMOD, ZDHHC14, EVI5, ITGAX, TAGAP, EPHA6, GLIS1, GPR39, RPH3A, ZGPAT, NCOA2, STK39, TMEM258, SPRED2, TFF1, SHLD1, COMMD10, FSTL5, MSI2, SP140,
CLCN6, HCG22, PDZRN3, MYO3A, LRCH1, FAM13A, PPT2, STAT3, TRIM37, CNGB3, SUMF1, TBC1D2B, CMTM8, GAB1, IRF5, PLCB4, NLRP11, ZNF652, DNM3, SIPA1L1, CHL1, CD40, LOC646626, NUAK1, BMAL1,
NCK2, HMCN1, BMPR1B, NME7, NFATC1, TBC1D4, CFAP44, STAB2, TMEM26, ATP6V1C2, TPD52, DAW1, SOX6, FGF14, CEP128, NCOA5, RBM20, BCAT1, MCCC2, ZNF664-FAM101A, ILF3, RNF40, GREB1, FAM187B, OR51B5,
ZNF415, ANO3, SBF2, THRB, AGT, SMOC1, CCDC178, LUC7L, NGEF, ZMIZ1, DRD2, MAST2, UNC5B, NRG2, TNFSF14, PACSIN1, TTC39B, AHI1, NPAS2, KCNQ5, BCAN, EIF2AK1, CERS6, OAS3, KCTD16,
EPB41L4A, CCL28, SORBS2, PCSK2, ADTRP, TNPO3, RBM47, LNX1, PDE1C, LACC1, ABLIM3, MOB3B, DCLK1, TENM2, TCL6, IMMP2L, PRKD1, DPT, ARL15, RNF213, IGF2, KIAA1958, SMOC2, SLIT1, PUS10,
SPTBN5, TNIP1, PCMTD1, HLA-DQA1, PHRF1, UGGT2, SPATA17, WDR81, TMEM44, CACNB4, HSPB7, TNFAIP3, HLA-DPB1, GSDMB, PAPSS1, LRMDA, TUSC3, ROBO1, SGK1, PTN, FBN1, FGD5, PARVB, AJAP1, CORIN,
AHCYL2, OR2L13, SLCO1B1, SBNO2, COBLL1, CDH18, ACO1, PTGDR, CRACD, NTN1, CERKL, PID1, LINC02915, CISD2, ICA1, CEP43, HAVCR2, PDZD2, DOCK5, SERGEF, DAPK1, INAVA, MST1, HLCS, SHC4,
C7, ZMAT4, DIRC3, ROR2, TRIM31, SLC26A9, DOCK2, RNF144A, MMEL1, FGF12, UBASH3A, ITPKC, PLCL2, ARHGAP31, VANGL1, KCNN2, LINC00558, FIP1L1, LVRN, TRAFD1, EIPR1, CNIH3, CD247, ERCC6L2, DNM2,
FBXL7, BCAP29, SMG8, TBC1D1, TNNT2, CDH12, KDSR, PHF20L1, POU6F2, PTPN9, DKKL1, SLC6A5, SRCAP, SLCO5A1, TRPM7, RNF103-CHMP3, CLDN15, MYO5A, NLRC5, P3H2, LAMA3, NLRP1, LRRTM4, RNF8, ITPR1,
HIVEP3, PLCB1, MPO, SUSD1, KIAA1217, ADAMTS12, MYLK, THSD7B, FREM1, CASQ2, DEGS2, CNKSR3, IRF8, MIR22HG, SLC10A7, CYP2C18, BRINP3, MEGF11, ARL6IP6, ZCCHC24, ARHGAP25, CD109, GTF2E2, JCAD, MPP1,
DCC, MYO10, BLK, ATP8B4, GABRB3, C6orf15, SIRPG, MTUS2, MAD1L1, DENND1B, PRR14, HLA-DMA, CCR6, SLC24A4, PTPN14, L3MBTL4, PRTFDC1, GRIK4, ASPG, SERPINF2, DCDC2, DNAJC5B, SYTL3, IL7R, OPTC,
CD69, FLJ46010, IFIH1, UNC5C, IGSF21, CDH8, TNS1, YWHAQ, SLC44A4, PRKCH, SLC22A1, ALX4, RGS14, DAP, UTRN, AKT3, PRKD2, TDRD1, KCNH8, ATP2B2, TTC7A, TMPRSS4, LSP1, TRIM47, GRID1,
TMEM233, IL12B, PAPPA2, MIPEPP3, POTEA, ALOX5, BCL6, ADGRL2, AAK1, KIF13B, MSH5, MUSK, TUBA3C

Link: http://jjwanglab.org/gwasdb/gwasdb2/gwasdb2/go_trait/HP:0001626
